Organism: Arabidopsis thaliana
Source: miEAA, miRBase Family precursor

microRNAs (3):
ath-MIR398b, ath-MIR398c, ath-MIR398a

microRNA set: MIR398
